Disease: advanced sleep phase syndrome 4
Species: Homo sapiens
Database: Alliance of Genome Resources disease annotations
Description: An advanced sleep phase syndrome that has material basis in heterozygous mutation in the TIMELESS gene on chromosome 12q13.
Identifier: DOID:0061006
Synonyms: Advanced Sleep Phase Syndrome 4, Familial; FASPS4
Parent terms: is a advanced sleep phase syndrome
Evidence codes: IAGP association of genotype and phenotype

Associated genes (1):
- TIMELESS (timeless circadian regulator): implicated, IAGP
